Organism: Homo sapiens
Source: Enrichr library ChEA 2022
Set type: target genes near binding peaks of a transcription factor in ChIP experiments
Resource: https://maayanlab.cloud/chea3/

Genes (1598):
A2M, A4GNT, AADACL2, AADAT, AARS2, ABCA6, ABCA8, ABCC8, ABCD3, ABHD1, ABHD12B, ABHD3, ABLIM1, ABTB2, ACADVL, ACBD3, ACD, ACER2, ACHE, ACOT4, ACRBP, ACSL6, ACTC1, ACVR2A, ADAD2,
ADAM17, ADAMTS15, ADAMTSL2, ADAP1, ADCY9, ADH6, ADK, ADNP, ADORA3, ADRA2B, ADRB1, ADRM1, AEBP2, AFAP1L2, AFF3, AGAP6, AGBL5, AGFG1, AGTPBP1, AHNAK, AJAP1, AK1, AK3, AKR1B15, AKR1D1,
AKR7A2, AKT2, AKTIP, ALAS2, ALDH3A1, ALDH3A2, ALDH8A1, ALDH9A1, ALKBH5, AMBP, AMBRA1, AMFR, AMOTL1, AMPD2, AMPD3, AMZ1, ANGPTL5, ANKMY1, ANKRD2, ANO9, ANP32E, ANPEP, ANTXR1, ANXA13, ANXA2,
AP1B1, AP2A2, AP3D1, APC2, APH1A, APOBEC3A, APOBEC3B, APOBEC3D, APOBEC4, APOL2, AQP3, AQP7, ARF6, ARGFX, ARHGAP1, ARHGAP27, ARHGAP8, ARHGEF16, ARHGEF37, ARL11, ARL2, ARL3, ARL4C, ARL9, ARMC7,
ARPC1A, ARSI, ASAP1, ASAP2, ASB10, ASB16, ASB5, ASB6, ASXL1, ASXL2, ATF5, ATG16L2, ATIC, ATL1, ATOH8, ATP12A, ATP6V0A1, ATP6V0A2, ATP6V0D1, ATP8B4, ATR, ATXN2, ATXN3, AUH, AVPI1,
B3GNT7, B4GALT2, B4GALT3, BAIAP2L1, BBOX1, BCAS4, BCAT1, BCL11B, BCL2L14, BCL6B, BFSP1, BHLHE40, BHLHE41, BLM, BLNK, BLVRA, BMP4, BNIPL, BTG1, BTN2A2, BYSL, C1GALT1, C1QTNF3, C2, C2CD2,
C2CD4D, C4BPA, CA5A, CACNA1E, CACNA1I, CACNA1S, CACNG8, CAGE1, CALML3, CAMK2D, CAMKV, CAMTA1, CAP1, CAPN1, CAPN11, CAPNS2, CAPZB, CARD14, CARNS1, CASP14, CAST, CATSPER2, CATSPERB, CBL, CBLN4,
CBX6, CCAR1, CCBE1, CCDC120, CCDC150, CCDC34, CCDC47, CCDC73, CCDC83, CCL11, CCL14, CCL2, CCL24, CCNG1, CCNG2, CCNYL1, CD151, CD163, CD164L2, CD180, CD1B, CD1D, CD274, CD3G, CD4,
CD69, CD74, CD9, CD93, CDC123, CDC20, CDC25C, CDC34, CDC42, CDC42BPG, CDC42EP1, CDCP1, CDH16, CDH20, CDHR2, CDK18, CDK5R2, CDK5RAP3, CDKL1, CDR2L, CEACAM18, CEACAM19, CEACAM6, CELF6, CENPT,
CEP152, CEP164, CERCAM, CES1, CFC1, CFHR2, CHADL, CHAF1A, CHCHD3, CHCHD5, CHD4, CHD5, CHI3L1, CHL1, CHRNA5, CHRNA7, CHRNB2, CHRNB3, CHST11, CHST13, CHST3, CHST4, CHTF8, CIDEC, CIT,
CKS1B, CLASP2, CLCC1, CLCN7, CLCNKA, CLCNKB, CLDN16, CLEC12A, CLEC12B, CLEC4A, CLEC9A, CLK1, CLK3, CLMN, CLN6, CLOCK, CLP1, CLPX, CMTM1, CMTM7, CNKSR3, COG7, COL13A1, COL17A1, COL18A1,
CORO7, COX6A1, CPLX3, CPO, CPVL, CR1, CR2, CRADD, CREB3L4, CREBL2, CRIPTO, CRX, CRY1, CRYBA2, CSF1R, CSK, CSNK1G1, CSRP3, CST8, CST9, CT45A5, CTHRC1, CTNNA1, CTNNAL1, CTSE,
CTSH, CTSS, CTSW, CUL1, CUL5, CXCL12, CXCL16, CXCL6, CXCR5, CYBRD1, CYC1, CYP11A1, CYP17A1, CYP2W1, CYP4F11, CYP4F22, CYTH2, DAAM1, DACT3, DAO, DAPL1, DBN1, DCTPP1, DDR1, DDX1,
DDX20, DDX54, DEFB110, DEFB119, DEFB128, DEFB132, DEK, DENND1C, DENND3, DENND4B, DEPDC7, DGCR2, DGKD, DGKZ, DGUOK, DHCR24, DHX15, DHX36, DIABLO, DIP2B, DKC1, DLX1, DMTF1, DNAH2, DNAH9,
DNAJB12, DNAJC28, DNAJC8, DNAL1, DNASE2, DNPEP, DNTTIP2, DOCK1, DOK1, DPF2, DRC12, DRC2, DSCAM, DSN1, DST, DSTYK, DUS3L, DUSP11, DUSP4, DYNLL1, DYRK2, DYTN, E2F2, ECM1, EEIG1,
EFCAB7, EFCAB8, EFNA4, EGFR, EHD1, EHD3, EIF2AK4, EIF2B5, EIF4G3, EIF4H, EIF5A, EIF5B, ELF1, ELF3, ELF4, ELFN2, ELL2, ELMO2, ELMOD2, ELMOD3, EME2, EMID1, EMP3, EMX1, ENDOD1,
ENOX1, ENPP6, ENSA, ENTPD3, ENTPD5, EPB41L4B, EPC2, EPHB2, EPHX1, EPSTI1, ERCC4, ERGIC1, ERGIC3, ETFDH, ETV5, ETV7, EVI2A, EXOC7, EXT1, EYA2, EZH1, FABP7, FADD, FAH, FAM120AOS,
FAM133B, FAM13A, FAM163B, FAM181B, FAM53B, FASTKD2, FAT3, FATE1, FBLN1, FBN3, FBP1, FBXO31, FBXO40, FBXO45, FBXW2, FCER1A, FCHSD1, FDXR, FEV, FGF2, FGF4, FGF7, FGFR2, FH, FIBIN,
FKBP11, FKBP4, FLRT1, FMNL1, FMO2, FMO4, FNDC1, FNDC3A, FNDC5, FNTA, FOXB1, FOXD3, FOXH1, FOXI1, FOXM1, FOXN1, FOXN3, FPR3, FRAS1, FSTL4, FUS, FUT2, FUT6, FZD3, GABPB2,
GABRQ, GADD45B, GALR1, GAPT, GAR1, GAS1, GAS2, GATA2, GDAP1, GDPD5, GGA1, GHDC, GHRHR, GIMAP4, GIN1, GINS2, GIP, GJA9, GLE1, GLS, GMIP, GNA11, GNA15, GNAI2, GNAT1,
GNB1, GNB2, GNGT1, GNRH2, GOLGA6D, GOLGA8B, GOLM1, GOLT1A, GOPC, GORASP2, GP1BB, GPCPD1, GPD1, GPHA2, GPHN, GPR143, GPR149, GPR152, GPR19, GPR21, GPR3, GPR37L1, GPR62, GRWD1, GSDMB,
GSTM1, GSTM5, GSTP1, GTF2E2, GTF2H4, GTPBP1, GTPBP8, GUK1, GXYLT1, HAAO, HAO2, HAS1, HAUS6, HDAC11, HDHD2, HDHD3, HEATR6, HEBP1, HECW1, HELZ, HEPN1, HERC3, HERC6, HES2, HES3,
HES4, HEXB, HGD, HGFAC, HHAT, HIGD1A, HIGD1C, HINFP, HINT2, HIP1R, HIVEP3, HJURP, HK1, HLA-DPB1, HLX, HMGA2, HMGCR, HMGCS2, HNF1B, HNRNPR, HNRNPU, HOMER3, HOMEZ, HOXA3, HOXA4,
HOXD1, HPDL, HRH1, HSBP1, HSD17B4, HSD17B8, HSD3B2, HSPA12A, HSPA1A, HSPB1, HSPB6, HTR7, HTRA1, HYI, ICAM2, ICAM4, IDI1, IER5L, IFT25, IFT52, IGF2BP2, IGF2R, IGFL1, IGFL3, IGFL4,
IGHMBP2, IKZF5, IL12RB1, IL12RB2, IL15RA, IL17B, IL18, IL1A, IL1B, IL32, IL4R, INHBB, INPPL1, INS, INSC, INTS1, IP6K1, IP6K3, IPO5, IQCH, IQSEC2, IRAK1, IRAK1BP1, IRAK2, IRF2BP1,
IRGC, ISG15, ISX, ISY1, ITGA2, ITGAX, ITGB3, ITGBL1, ITPRIPL1, JAG1, JARID2, JUN, KAT2B, KAT5, KCNA6, KCNC3, KCNJ2, KCNJ6, KCNK13, KCNN1, KCNN3, KCNQ4, KCNV2, KCTD5, KDM1A,
KDM1B, KDM2B, KDM4A, KDM4B, KDM4D, KDM5C, KHDRBS1, KIAA1614, KIF3B, KIF5C, KIFAP3, KLF4, KLHL17, KLHL26, KLHL27, KLHL30, KLK1, KLK13, KLK4, KLRG2, KRIT1, KRT1, KRT10, KRT14, KRT17,
KRT222, KRT25, KRT33A, KRT33B, KRT37, KRT40, KRT5, KRT6A, KRT7, KRT74, KRT79, KRT9, KRTAP1-3, KRTAP10-11, KRTAP10-12, KRTAP10-4, KRTAP12-1, KRTAP13-3, KRTAP2-4, KRTAP22-2, KRTAP4-11, KRTAP4-2, KRTAP4-5, KRTAP5-1, KRTAP5-10,
KRTAP5-3, KRTAP5-7, L3MBTL4, LAGE3, LAMA5, LAMB1, LAP3, LARP7, LAS1L, LASP1, LAX1, LCE1B, LCE2B, LCE3D, LCK, LCN2, LDLRAD2, LELP1, LENG1, LENG8, LGALS3, LGI3, LGR4, LHX3, LIG1,
LILRA6, LIN28A, LINGO2, LITAF, LMO4, LMTK3, LMX1B, LNPEP, LOXHD1, LOXL1, LPIN1, LRAT, LRG1, LRP1, LRRC10B, LRRC14, LRRC23, LRRC36, LRRC4, LRRC41, LRRC55, LRRC66, LRRFIP1, LRRTM2, LRTM2,
LUM, LY6D, LYPD3, LYPD6B, LYPLA1, LYVE1, MAEA, MAFK, MAML1, MAMLD1, MAN1C1, MANBA, MANEAL, MAOB, MAP1LC3B, MAP3K10, MAP4K2, MAP4K5, MAP7D1, MAPK4, MAPK8, MAPK8IP1, MARCO, MASP1, MATK,
MATN2, MATN3, MAVS, MBD3, MBOAT2, MBTPS2, MC3R, MCHR1, MCM2, MCOLN2, MCOLN3, MCRS1, MDK, MDM2, MED17, MED26, MESP1, METAP1, MFRP, MFSD11, MFSD6L, MGRN1, MGST2, MIB1, MIB2,
MID2, MIXL1, MLF2, MMACHC, MMADHC, MMEL1, MMP2, MMP24, MMRN1, MN1, MOB2, MON2, MPL, MPP4, MPP7, MRAP, MRPL1, MRPL11, MRPL33, MRPS21, MRPS33, MSL2, MSRA, MST1R, MSTN,
MTMR3, MTSS1, MTX3, MUC21, MUC6, MYBPC3, MYC, MYL12B, MYLK, MYLK3, MYO15B, MYO18B, MYO1A, MYO1C, MYO1H, MYOZ2, MYPN, MYSM1, N4BP2L2, NAA30, NAA35, NAAA, NACA2, NAE1, NAIF1,
NANOS2, NANP, NAPA, NBAS, NCKAP5, NCKIPSD, NDEL1, NDUFA10, NDUFB1, NDUFS7, NEDD4, NEDD4L, NEFH, NEIL2, NEUROD1, NEUROG1, NEXN, NFATC2, NFIC, NFYB, NGDN, NGEF, NHERF2, NHLH2, NHLRC1,
NHSL3, NICN1, NINJ1, NIPSNAP1, NISCH, NKAIN1, NKD1, NKX2-1, NLRC5, NLRX1, NMD3, NOL10, NOL12, NOL4, NOP14, NOSTRIN, NOTCH1, NOX5, NPAT, NPEPPS, NPHP4, NPPC, NPR2, NPTXR, NR1H2,
NR1I3, NRTN, NRXN2, NSD1, NSMCE1, NT5C1A, NT5DC3, NTAN1, NUAK2, NUDT18, NUDT7, NUPR1, NXPH4, OAT, OAZ3, OMA1, OPCML, OPN1LW, OR10A6, OR10G3, OR10H5, OR13F1, OR2A5, OR2AG2, OR2Y1,
OR4D6, OR4K17, OR51D1, OR52B6, OR5B2, OR6C1, OR6C2, OR6C65, OR6C70, OR6Q1, OR7C2, OR9A2, OR9K2, OSGEPL1, OSGIN1, OST4, OSTM1, OTUB1, OTX2, OXCT2, OXSR1, OXTR, P2RX4, P2RY11, P4HA1,
PABPC4, PADI2, PADI4, PAG1, PAK2, PALLD, PAMR1, PARD3, PARVB, PASD1, PATE2, PBX3, PBXIP1, PCBD1, PCBP1, PCBP2, PCDH12, PCDHGC5, PCOLCE, PCSK1, PCTP, PDCL3, PDE4A, PDE4C, PDE4D,
PDIA4, PDLIM1, PELI3, PER1, PER2, PEX10, PGD, PGLS, PGLYRP1, PGPEP1L, PHEX, PHF1, PHF21A, PHF21B, PHF6, PHF8, PHGDH, PHOX2A, PHYHIP, PI4K2A, PIAS4, PIGA, PIGX, PIK3IP1, PIK3R1,
PIK3R2, PILRB, PIM1, PIM2, PIN4, PINX1, PIP, PIP5K1A, PIP5KL1, PITPNA, PITPNB, PKN2, PLA2R1, PLAUR, PLB1, PLCH2, PLD2, PLEKHA2, PLEKHF2, PLEKHG1, PLEKHG4, PLEKHO1, PLIN1, PLK1, PLK4,
PLSCR3, PM20D2, PMP2, PNCK, PNKP, PNLIPRP2, PNLIPRP3, PNMA1, PNMA2, PNPLA3, PNPLA4, PNPO, PNPT1, PNRC1, PODNL1, POFUT2, POFUT4, POLD4, POMP, POP7, POT1, PPARA, PPARGC1A, PPARGC1B, PPAT,
PPDPF, PPIE, PPM1A, PPM1E, PPM1L, PPP1CB, PPP1R2, PPP1R3E, PPP2R2A, PPP2R5A, PPP3CB, PPRC1, PRDM12, PRDM5, PRELP, PRICKLE2, PRKAB1, PRLH, PROC, PROKR1, PRPF3, PRPF38A, PRPF40B, PRPF8, PRRT3,
PRSS16, PRSS22, PRSS3, PRSS36, PRTG, PSG1, PSG7, PSKH2, PSMB6, PSMC3, PSMC5, PSMG4, PTF1A, PTGIS, PTK7, PTOV1, PTPDC1, PTPN6, PTPRZ1, PTX4, PUS3, PXK, PXN, PYGB, PYGM,
PZP, QRICH2, RAB11B, RAB11FIP2, RAB11FIP5, RAB24, RAB27A, RAB31, RAB3GAP2, RAB40C, RAB8A, RAC1, RAET1G, RALGDS, RALY, RANBP3L, RANGAP1, RAPGEF3, RASGRP1, RASSF10, RASSF3, RASSF5, RBBP9, RBM11, RBM24,
RBM33, RBM4, RBP7, RCAN1, RCHY1, RECQL5, RELB, RFC2, RFESD, RFPL4A, RGN, RGPD6, RGS14, RGS16, RGS17, RHAG, RHEB, RHO, RHOB, RHOXF2, RIMS3, RIOK1, RIT2, RMND5B, RNF114,
RNF144B, RNF151, RNF181, RNF185, RNF19A, RNF19B, RNF2, RNF215, RNF34, RNF40, RNH1, ROGDI, RP2, RPAP3, RPH3AL, RPLP1, RPN1, RPS21, RPUSD3, RRM2, RRN3, RRP1, RRP12, RUNDC1, RWDD2A,
S100A11, S100A12, S100A2, S100A8, S100Z, SAA1, SACM1L, SAG, SAMHD1, SASH1, SASH3, SAT2, SAXO6, SCARF2, SCG2, SCGB1D4, SCLY, SCNN1A, SCNN1G, SCRN1, SDC1, SDF4, SDK2, SDS, SEMA3C,
SEMA6C, SENP7, SERHL2, SERP2, SERPINA4, SERPINE1, SERPINF2, SET, SFTA2, SFTPC, SH2D4B, SH2D6, SH3BGRL3, SH3GL3, SH3PXD2A, SH3RF1, SH3RF2, SHC3, SHISA4, SHISA5, SHROOM4, SIGLEC7, SIGLEC8, SIRAL2, SIRPA,
SIX1, SLA2, SLAMF9, SLC12A2, SLC12A4, SLC16A5, SLC17A7, SLC18A1, SLC1A5, SLC22A3, SLC22A4, SLC22A7, SLC25A13, SLC25A22, SLC25A28, SLC25A36, SLC25A4, SLC26A3, SLC28A2, SLC28A3, SLC29A2, SLC2A3, SLC34A1, SLC38A1, SLC38A12,
SLC38A8, SLC38A9, SLC41A3, SLC45A4, SLC48A1, SLC5A10, SLC5A7, SLC6A20, SLC6A9, SLC7A1, SLC9A8, SLCO3A1, SLFN12L, SLN, SMAD2, SMAP2, SMARCA5, SMARCD1, SMCR8, SMG1, SMG5, SMTNL1, SMU1, SMUG1, SNAPC1,
SNAPC4, SNAPC5, SNCG, SNRNP200, SNRPE, SNTN, SNX2, SNX22, SNX32, SOAT1, SOCS5, SOHLH2, SORBS1, SOSTDC1, SOX1, SOX14, SOX7, SOX8, SOX9, SP140L, SP2, SP6, SPATA21, SPATA3, SPATC1,
SPC24, SPDYC, SPEM1, SPNS2, SPSB1, SPTA1, SPTBN2, SPTBN5, SQLE, SRCIN1, SRGAP1, SRL, SRM, SS18, ST3GAL3, ST3GAL4, ST8SIA5, STAP2, STARD10, STARD3, STAT3, STBD1, STIP1, STK11, STK36,
STK39, STOML1, STRA6, STRA8, STRN, STX1A, STX4, STX6, STYX, SULT1C2, SV2B, SYCP1, SYNE2, SYNGR2, SYNJ1, SYNJ2, SYNPO2L, SYT12, SYT4, SYT8, SYTL3, SYVN1, TACC3, TACSTD2, TADA2A,
TADA2B, TAF1A, TAF1D, TAL2, TAOK2, TAS1R2, TAS2R40, TAT, TBC1D17, TBC1D24, TBX21, TBX4, TCEA3, TCEAL7, TCEAL8, TCF15, TCF3, TCIRG1, TCN2, TCOF1, TCP11, TDRKH, TEAD3, TET3, TEX101,
TEX14, TFB1M, TFDP2, TFEB, TFF1, TFF3, TFR2, TGFB3, TGFBR2, TH, THAP9, THBD, THOC5, THRAP3, THUMPD3, TIA1, TIE1, TIGD3, TIMM9, TIMP2, TIMP4, TLCD2, TM9SF4, TMC5, TMCC2,
TMEM100, TMEM11, TMEM114, TMEM120B, TMEM126A, TMEM132E, TMEM135, TMEM138, TMEM160, TMEM17, TMEM202, TMEM205, TMEM207, TMEM209, TMEM218, TMEM41A, TMEM43, TMEM50B, TMEM51, TMEM54, TMEM79, TMEM9, TMPRSS3, TMPRSS6, TNFAIP8,
TNFRSF10A, TNFRSF10B, TNFRSF10D, TNFRSF18, TNFRSF19, TNFRSF6B, TNFRSF8, TNFSF9, TNK1, TNRC18, TNRC6A, TOM1, TOMM7, TP53AIP1, TP53BP1, TP53I11, TP73, TPD52L1, TPO, TPRKB, TPTE2, TRAF3, TRAF3IP3, TRAK1, TRAM1,
TRAPPC5, TREML1, TRIM26, TRIM33, TRIM65, TRIM67, TRIM8, TRIOBP, TRPC4AP, TRPM2, TRPM3, TRPM8, TRPV1, TSHB, TSHZ1, TSKS, TSN, TSPAN14, TSPAN9, TSPYL2, TTBK2, TTC13, TTC17, TTLL13, TUBE1,
TUBG2, TUG1, TULP1, TUSC2, TXNDC2, TXNRD3, TYK2, U2AF2, UBA3, UBE2C, UBE2D3, UBE2E1, UBE2QL1, UBE2T, UBE4B, UBLCP1, UBQLN1, UBXN2A, UBXN2B, UGGT1, UGT1A6, UGT2B7, ULBP2, URM1, UROC1,
USH1G, USP32, USP4, USP46, USP49, USP8, USP9X, VAC14, VANGL1, VARS2, VCX2, VEGFA, VPREB1, VPS13A, VPS18, VPS54, VSIG2, VWA2, VWC2L, WASF2, WASF3, WBP2, WDR18, WDR35, WDR47,
WEE1, WFDC11, WFDC8, WIF1, WNK2, WNT9B, WRAP53, WWC3, XIAP, XKR3, XPC, XRCC1, YBX2, YEATS2, YTHDC2, YWHAZ, ZBED5, ZBTB12, ZBTB3, ZBTB5, ZBTB8A, ZC3H4, ZDHHC19, ZFPM1, ZFYVE9,
ZHX3, ZMAT3, ZMAT5, ZMYM2, ZMYND8, ZNF114, ZNF121, ZNF175, ZNF28, ZNF282, ZNF284, ZNF311, ZNF33A, ZNF346, ZNF385A, ZNF395, ZNF48, ZNF490, ZNF493, ZNF512, ZNF534, ZNF556, ZNF579, ZNF582, ZNF583,
ZNF589, ZNF593, ZNF610, ZNF613, ZNF622, ZNF628, ZNF630, ZNF671, ZNF76, ZNF763, ZNF766, ZNF784, ZNF789, ZNF8, ZNF827, ZNF845, ZNF846, ZNHIT1, ZNRF2, ZP3, ZSWIM4, ZSWIM6, ZWILCH

Set: P63 20808887 ChIP-Seq KERATINOCYTES Human
Study: PMID:20808887
